TMEM199
Homo sapiens, miEAA, miRTarBase mature

microRNAs (42):
hsa-miR-1236-3p, hsa-miR-146a-3p, hsa-miR-27a-5p, hsa-miR-301a-5p, hsa-miR-301b-5p, hsa-miR-3119, hsa-miR-3140-3p, hsa-miR-3151-3p, hsa-miR-3192-3p, hsa-miR-338-3p, hsa-miR-3663-5p, hsa-miR-371a-5p, hsa-miR-371b-5p, hsa-miR-372-5p, hsa-miR-373-5p, hsa-miR-378a-3p, hsa-miR-383-5p, hsa-miR-3921, hsa-miR-4268, hsa-miR-4423-5p, hsa-miR-4530, hsa-miR-4653-5p, hsa-miR-4659a-5p, hsa-miR-4659b-5p, hsa-miR-4716-5p,
hsa-miR-4772-5p, hsa-miR-4776-3p, hsa-miR-5590-5p, hsa-miR-593-3p, hsa-miR-6131, hsa-miR-616-5p, hsa-miR-6501-5p, hsa-miR-6512-3p, hsa-miR-6720-5p, hsa-miR-6736-3p, hsa-miR-6818-3p, hsa-miR-6843-3p, hsa-miR-6848-3p, hsa-miR-6881-3p, hsa-miR-6895-3p, hsa-miR-744-3p, hsa-miR-877-3p
